ZNF574 (zinc finger protein 574) (part 3 of 3)
Homo sapiens, TFLink, small- and large-scale evidence

Targets, continued:
RNF141, RNF146, RNF149, RNF150, RNF166, RNF185, RNF187, RNF19A, RNF19B, RNF20, RNF207, RNF214, RNF216, RNF220, RNF227, RNF24, RNF25, RNF26, RNF32, RNF38, RNF41, RNF43, RNF44, RNF5, RNF6,
RNF7, RNFT1, RNGTT, RNMT, RNPC3, RO60, ROBO1, ROBO3, ROMO1, ROPN1L, ROR1, RORA, RP2, RP9, RPA1, RPA2, RPA3, RPAIN, RPAP1, RPAP2, RPAP3, RPE, RPF1, RPF2, RPGR,
RPGRIP1L, RPH3AL, RPIA, RPL10, RPL10A, RPL11, RPL12, RPL13, RPL13A, RPL14, RPL15, RPL17, RPL17-C18orf32, RPL18, RPL18A, RPL19, RPL22, RPL22L1, RPL23, RPL24, RPL26, RPL26L1, RPL27, RPL27A, RPL29,
RPL3, RPL30, RPL31, RPL32, RPL34, RPL36, RPL36A, RPL36A-HNRNPH2, RPL36AL, RPL37, RPL37A, RPL38, RPL39, RPL39L, RPL4, RPL41, RPL5, RPL6, RPL7, RPL7A, RPL7L1, RPL8, RPL9, RPLP0, RPLP1,
RPN2, RPP14, RPP21, RPP25L, RPP30, RPP40, RPRD1A, RPRD1B, RPRD2, RPS10, RPS10-NUDT3, RPS11, RPS13, RPS14, RPS15, RPS15A, RPS16, RPS17, RPS18, RPS19, RPS19BP1, RPS2, RPS20, RPS21, RPS23,
RPS24, RPS25, RPS26, RPS27, RPS27A, RPS27L, RPS28, RPS29, RPS3, RPS3A, RPS4X, RPS5, RPS6, RPS6KA1, RPS6KA2, RPS6KA5, RPS6KB1, RPS6KB2, RPS6KC1, RPS7, RPS8, RPS9, RPTOR, RPUSD2, RRAGA,
RRAGB, RRAGC, RRAS, RRBP1, RREB1, RRM1, RRM2B, RRN3, RRP1, RRP12, RRP15, RRP1B, RRP36, RRP7A, RRP8, RRP9, RRS1, RSAD1, RSBN1, RSF1, RSL24D1, RSPH1, RSPH14, RSPH3, RSPH4A,
RSPO2, RSRC1, RSRP1, RTCA, RTCB, RTEL1, RTF2, RTKN, RTKN2, RTL10, RTL5, RTL8B, RTL9, RTN1, RTN4, RTN4IP1, RUBCN, RUFY1, RUFY2, RUFY3, RUFY4, RUNX3, RUSC1, RUSC2, RUSF1,
RUVBL1, RUVBL2, RWDD1, RWDD2B, RWDD3, RWDD4, RXFP4, RXRB, RXYLT1, RYR2, S100A1, S100A11, S100A13, S100A2, S100A4, S100PBP, SAAL1, SAC3D1, SAE1, SAMD10, SAMD11, SAMD13, SAMD3, SAMD4A, SAMD4B,
SAMM50, SAMTOR, SAP130, SAP18, SAP30, SAP30L, SAPCD2, SAR1A, SAR1B, SARAF, SARM1, SART1, SART3, SASH1, SASS6, SAT1, SAT2, SATB1, SATB2, SAV1, SAXO1, SAXO2, SAYSD1, SBDS, SBK1,
SBNO1, SBNO2, SCAF1, SCAF11, SCAF4, SCAF8, SCAI, SCAMP1, SCAMP2, SCAMP4, SCAMP5, SCAND1, SCAND3, SCAP, SCAPER, SCARA5, SCARB1, SCARB2, SCD, SCFD1, SCFD2, SCGN, SCLT1, SCN1A, SCN2A,
SCN3A, SCN9A, SCNM1, SCO1, SCO2, SCP2, SCRIB, SCRN2, SCRN3, SCUBE2, SCYL3, SDAD1, SDC2, SDC3, SDCBP, SDCBP2, SDCCAG8, SDE2, SDF2, SDF4, SDHA, SDHAF3, SDHAF4, SDHB, SDHC,
SDHD, SDK1, SDR39U1, SDR42E1, SEC11A, SEC11C, SEC13, SEC14L1, SEC16B, SEC22B, SEC22C, SEC23B, SEC23IP, SEC24A, SEC24B, SEC31A, SEC61A1, SEC61B, SEC61G, SEC63, SECISBP2, SECISBP2L, SEH1L, SEL1L, SELENBP1,
SELENOH, SELENOI, SELENOK, SELENOM, SELENOS, SELENOW, SELL, SEM1, SEMA3B, SEMA3C, SEMA3D, SEMA3E, SEMA6A, SEMA6C, SENP1, SENP2, SENP3, SENP5, SENP6, SENP8, SEPTIN1, SEPTIN11, SEPTIN2, SEPTIN5, SEPTIN7,
SEPTIN8, SERBP1, SERINC3, SERINC4, SERP1, SERPINH1, SERPINI1, SERTAD1, SERTAD3, SERTM1, SESN2, SESN3, SETD1A, SETD2, SETD3, SETD4, SETD5, SETD6, SETD7, SETDB1, SETDB2, SETMAR, SETX, SEZ6L2, SF1,
SF3A2, SF3A3, SF3B2, SF3B4, SF3B5, SF3B6, SFI1, SFSWAP, SFT2D1, SFT2D2, SFXN2, SFXN5, SGF29, SGK1, SGK3, SGMS1, SGO1, SGO2, SGPL1, SGSM1, SGSM2, SGSM3, SGTA, SGTB, SH2B1,
SH2B2, SH2D6, SH3BGRL2, SH3BP2, SH3BP5, SH3BP5L, SH3GL1, SH3PXD2B, SH3YL1, SHANK2, SHARPIN, SHBG, SHCBP1, SHF, SHISA5, SHLD1, SHLD2, SHLD3, SHMT2, SHOC1, SHOC2, SHPK, SHPRH, SHQ1, SHROOM3,
SHTN1, SIAE, SIAH1, SIGMAR1, SIK2, SIKE1, SIL1, SIPA1L1, SIPA1L3, SIRAL2, SIRT1, SIRT2, SIRT3, SIRT4, SIRT5, SIRT6, SIX1, SIX2, SIX4, SIX5, SKA1, SKA3, SKAP2, SKI, SKIC2,
SKIC3, SKIC8, SKOR2, SKP1, SKP2, SLC10A7, SLC11A2, SLC12A2, SLC12A4, SLC12A6, SLC12A7, SLC12A9, SLC16A1, SLC16A13, SLC16A3, SLC16A9, SLC17A5, SLC18B1, SLC1A5, SLC20A2, SLC22A11, SLC22A23, SLC22A4, SLC24A1, SLC25A1,
SLC25A10, SLC25A12, SLC25A14, SLC25A16, SLC25A19, SLC25A23, SLC25A24, SLC25A26, SLC25A27, SLC25A28, SLC25A3, SLC25A30, SLC25A33, SLC25A35, SLC25A37, SLC25A38, SLC25A39, SLC25A4, SLC25A44, SLC25A45, SLC25A46, SLC25A5, SLC25A51, SLC25A6, SLC26A11,
SLC26A2, SLC26A6, SLC27A1, SLC27A4, SLC27A5, SLC29A2, SLC2A1, SLC2A11, SLC2A12, SLC2A4, SLC2A4RG, SLC2A6, SLC30A10, SLC30A5, SLC30A6, SLC31A1, SLC33A1, SLC33A2, SLC35A1, SLC35A2, SLC35A3, SLC35A4, SLC35A5, SLC35B1, SLC35B3,
SLC35B4, SLC35D1, SLC35E1, SLC35E2A, SLC35E2B, SLC35E3, SLC35E4, SLC35F1, SLC35F2, SLC35F5, SLC35G1, SLC35G2, SLC35H1, SLC36A1, SLC36A4, SLC37A3, SLC38A10, SLC38A12, SLC38A2, SLC38A7, SLC38A9, SLC39A1, SLC39A10, SLC39A11, SLC39A13,
SLC39A3, SLC39A6, SLC39A7, SLC39A8, SLC39A9, SLC3A2, SLC41A1, SLC43A1, SLC44A1, SLC46A1, SLC48A1, SLC49A4, SLC4A1AP, SLC4A2, SLC4A4, SLC4A5, SLC4A7, SLC50A1, SLC52A2, SLC5A3, SLC60A1, SLC60A2, SLC61A1, SLC67A1, SLC68A1,
SLC6A6, SLC71A1, SLC71A2, SLC71A3P, SLC7A11, SLC7A6OS, SLC7A7, SLC7A8, SLC8A2, SLC9A1, SLC9A5, SLC9A6, SLC9A8, SLC9B1, SLC9B2, SLC9D1, SLCO4C1, SLF1, SLFN5, SLIRP, SLMAP, SLTM, SLU7, SLX4IP, SLX9,
SMAD1, SMAD3, SMAD4, SMAD5, SMAD6, SMARCA2, SMARCAL1, SMARCC1, SMARCC2, SMARCD1, SMARCD2, SMARCD3, SMARCE1, SMC1A, SMC1B, SMC2, SMC3, SMC4, SMCHD1, SMCO4, SMCR8, SMG1, SMG5, SMG6, SMG7,
SMG8, SMG9, SMIM12, SMIM13, SMIM14, SMIM15, SMIM19, SMIM20, SMIM30, SMIM7, SMIM8, SMKR1, SMNDC1, SMPD1, SMPD3, SMPD4, SMPDL3A, SMTN, SMU1, SMUG1, SMYD4, SMYD5, SNAI1, SNAI2, SNAP23,
SNAP25, SNAP29, SNAP47, SNAPC2, SNAPC3, SNAPC4, SNAPC5, SNAPIN, SNCA, SNCAIP, SND1, SNF8, SNIP1, SNRK, SNRNP200, SNRNP25, SNRNP27, SNRNP40, SNRNP70, SNRPA, SNRPA1, SNRPB, SNRPB2, SNRPC, SNRPD1,
SNRPD3, SNRPE, SNRPF, SNRPG, SNTB2, SNU13, SNW1, SNX1, SNX12, SNX15, SNX16, SNX17, SNX18, SNX19, SNX24, SNX25, SNX27, SNX29, SNX3, SNX30, SNX33, SNX5, SOAT1, SOCS2, SOCS3,
SOCS5, SOCS7, SOD2, SON, SORBS1, SORBS3, SORT1, SOS1, SOX6, SOX7, SP2, SP6, SPA17, SPACA5, SPACA6, SPAG16, SPAG17, SPAG4, SPAG7, SPAG8, SPAG9, SPART, SPAST, SPATA13, SPATA17,
SPATA2, SPATA20, SPATA24, SPATA2L, SPATA33, SPATA4, SPATS2, SPC25, SPCS1, SPCS2, SPECC1, SPECC1L, SPEF1, SPEF2, SPEG, SPEN, SPG11, SPHK1, SPHK2, SPIDR, SPINT2, SPIRE1, SPNS1, SPOCD1, SPOUT1,
SPPL2A, SPPL2B, SPRED1, SPRED2, SPRED3, SPRY1, SPRY4, SPRYD3, SPRYD4, SPRYD7, SPSB2, SPSB3, SPTBN4, SPTLC1, SPTSSB, SPTY2D1, SQSTM1, SRA1, SRBD1, SRCAP, SRCIN1, SRD5A1, SREBF1, SREBF2, SREK1,
SREK1IP1, SRFBP1, SRGAP1, SRGAP3, SRP19, SRP54, SRP68, SRP72, SRP9, SRPRA, SRPRB, SRR, SRRD, SRRM2, SRRM3, SRRM5, SRRT, SRSF10, SRSF11, SRSF2, SRSF3, SRSF5, SRSF6, SRSF7, SRSF9,
SRXN1, SS18, SS18L2, SSB, SSBP1, SSBP2, SSBP3, SSH2, SSH3, SSNA1, SSR1, SSR2, SSR3, SSR4, SSRP1, SSTR5, SSU72, SSX2IP, ST3GAL2, ST3GAL3, ST6GALNAC2, ST7, ST7L, STAG1, STAG2,
STAP2, STARD10, STARD3, STARD3NL, STARD4, STAT1, STAT3, STAT6, STAU1, STEAP2, STEEP1, STING1, STK10, STK11IP, STK16, STK3, STK32B, STK32C, STK33, STK36, STK38L, STK4, STK40, STKLD1, STMN3,
STMND1, STMP1, STN1, STOML1, STOML2, STON2, STOX2, STPG2, STRA6, STRADA, STRADB, STRAP, STRIP1, STRIP2, STRN3, STRN4, STT3A, STT3B, STUB1, STUM, STX10, STX12, STX16, STX16-NPEPL1, STX17,
STX18, STX2, STX4, STX6, STX8, STXBP4, STYK1, STYXL1, SUB1, SUCLG2, SUCO, SUDS3, SUFU, SUGCT, SUGP1, SUGP2, SUGT1, SULF1, SULF2, SULT1C2, SULT2B1, SULT6B1, SUMF1, SUMO1, SUMO2,
SUN1, SUN2, SUPT16H, SUPT3H, SUPT4H1, SUPT5H, SUPT6H, SUPT7L, SURF1, SURF2, SURF4, SUV39H2, SUZ12, SVIL, SVIP, SVOP, SWI5, SWT1, SYAP1, SYCE2, SYCE3, SYCN, SYDE1, SYDE2, SYF2,
SYMPK, SYNCRIP, SYNE1, SYNGR2, SYNJ2BP, SYNJ2BP-COX16, SYNM, SYNPO2, SYNRG, SYP, SYS1, SYS1-DBNDD2, SYT14, SYT17, SYT3, SYT7, SYT9, SYTL1, SYVN1, SZRD1, SZT2, TAB1, TAB2, TAB3, TACC2,
TACC3, TACO1, TADA1, TADA3, TAF1, TAF10, TAF11, TAF12, TAF13, TAF1A, TAF1B, TAF1C, TAF1D, TAF2, TAF3, TAF4, TAF5, TAF5L, TAF6, TAF6L, TAF7, TAF8, TAF9, TAF9B, TAFA2,
TAFAZZIN, TAGLN2, TALDO1, TAMM41, TANGO6, TANK, TAOK3, TAP1, TAP2, TAPBP, TARBP1, TARBP2, TARDBP, TARS1, TARS2, TARS3, TAS1R1, TAS2R14, TASOR, TASOR2, TATDN1, TATDN3, TAX1BP1, TBC1D12, TBC1D13,
TBC1D14, TBC1D15, TBC1D16, TBC1D17, TBC1D19, TBC1D2, TBC1D20, TBC1D22A, TBC1D25, TBC1D31, TBC1D32, TBC1D4, TBC1D5, TBC1D7, TBC1D8, TBC1D8B, TBC1D9, TBCA, TBCB, TBCC, TBCCD1, TBCD, TBCE, TBCEL, TBCK,
TBK1, TBL1X, TBL2, TBL3, TBP, TBPL1, TBX18, TBX2, TBX20, TBX3, TBX6, TBXAS1, TCAF1, TCAIM, TCEA1, TCEA2, TCEAL8, TCEANC, TCEANC2, TCERG1, TCF12, TCF25, TCF3, TCF4, TCF7,
TCFL5, TCHP, TCOF1, TCP1, TCP11L1, TCP11L2, TCTN1, TCTN2, TCTN3, TDG, TDP1, TDP2, TDRD12, TDRD3, TEAD1, TEAD4, TEC, TECPR1, TECPR2, TEF, TEFM, TELO2, TENM4, TENT2, TENT4A,
TENT5A, TENT5C, TERF1, TERF2, TET1, TEX10, TEX14, TEX19, TEX2, TEX22, TEX261, TEX30, TEX38, TEX53, TEX9, TFAP2A, TFAP2C, TFB1M, TFB2M, TFCP2, TFCP2L1, TFDP1, TFE3, TFEB, TFG,
TFIP11, TFPI, TFPT, TFRC, TGFB1, TGFB2, TGFBR2, TGFBR3, TGIF1, TGIF2, TGM2, TGOLN2, TGS1, THADA, THAP1, THAP10, THAP11, THAP12, THAP2, THAP3, THAP4, THAP5, THAP6, THAP7, THAP8,
THAP9, THBS1, THBS3, THEM4, THG1L, THOC1, THOC2, THOC3, THOC5, THRAP3, THRB, THSD4, THTPA, THUMPD1, THUMPD3, THYN1, TIA1, TIAL1, TICAM1, TICAM2, TICRR, TIGD1, TIGD2, TIGD4, TIGD7,
TIMCC, TIMELESS, TIMM10, TIMM10B, TIMM13, TIMM17A, TIMM17B, TIMM21, TIMM22, TIMM23, TIMM29, TIMM44, TIMM50, TIMM8A, TIMM8B, TIMM9, TIMMDC1, TINF2, TIPARP, TIPE1, TIPE2, TIPIN, TIPRL, TJAP1, TJP3,
TKFC, TLCD1, TLCD3B, TLCD4, TLCD4-RWDD3, TLCD5, TLDC2, TLE2, TLE6, TLK2, TLL2, TLN1, TLR5, TLX3, TM2D1, TM2D3, TM7SF2, TM7SF3, TM9SF1, TM9SF2, TM9SF4, TMA16, TMA7, TMBIM4, TMBIM6,
TMC4, TMC7, TMC8, TMCO1, TMED1, TMED10, TMED2, TMED3, TMED4, TMED5, TMED7, TMED8, TMED9, TMEM101, TMEM102, TMEM106C, TMEM109, TMEM11, TMEM115, TMEM116, TMEM120B, TMEM121, TMEM126A, TMEM126B, TMEM127,
TMEM128, TMEM129, TMEM132A, TMEM135, TMEM138, TMEM141, TMEM145, TMEM147, TMEM150A, TMEM150B, TMEM160, TMEM161A, TMEM161B, TMEM167A, TMEM167B, TMEM169, TMEM170A, TMEM170B, TMEM179B, TMEM18, TMEM181, TMEM183A, TMEM185B, TMEM186, TMEM198,
TMEM200A, TMEM203, TMEM205, TMEM208, TMEM209, TMEM214, TMEM216, TMEM217, TMEM218, TMEM219, TMEM222, TMEM223, TMEM230, TMEM232, TMEM234, TMEM237, TMEM242, TMEM245, TMEM248, TMEM255A, TMEM256, TMEM256-PLSCR3, TMEM258, TMEM259, TMEM260,
TMEM266, TMEM267, TMEM268, TMEM272, TMEM33, TMEM35B, TMEM37, TMEM38A, TMEM39A, TMEM39B, TMEM41A, TMEM41B, TMEM42, TMEM43, TMEM44, TMEM45A, TMEM50B, TMEM51, TMEM53, TMEM59, TMEM60, TMEM62, TMEM63A, TMEM63B, TMEM63C,
TMEM68, TMEM69, TMEM74B, TMEM79, TMEM82, TMEM9, TMEM91, TMEM94, TMEM9B, TMF1, TMLHE, TMPO, TMPRSS3, TMSB15A, TMSB15B, TMT1A, TMT1B, TMTC2, TMTC3, TMUB1, TMUB2, TMX2, TMX3, TNFAIP1, TNFAIP3,
TNFRSF10C, TNFRSF10D, TNFRSF21, TNFSF13, TNFSF9, TNK2, TNKS, TNKS2, TNNI3K, TNNT1, TNPO1, TNPO2, TNPO3, TNRC18, TNRC6A, TNRC6B, TNRC6C, TNS2, TOB1, TOB2, TOGARAM1, TOM1L1, TOM1L2, TOMM22, TOMM34,
TOMM40, TOMM40L, TOMM5, TOMM6, TOMM7, TOP2A, TOP3A, TOP3B, TOPBP1, TOR1A, TOR1AIP1, TOR1AIP2, TOR1B, TOR2A, TOR3A, TOX4, TP53, TP53I13, TP53I3, TP53RK, TP53TG5, TP73, TPD52, TPD52L2, TPGS1,
TPH2, TPI1, TPK1, TPM3, TPP1, TPP2, TPR, TPRA1, TPRG1, TPRG1L, TPRKB, TPST1, TPST2, TPT1, TRA2B, TRABD2B, TRADD, TRAF2, TRAF4, TRAF6, TRAF7, TRAK2, TRAM1, TRAM2, TRAP1,
TRAPPC1, TRAPPC10, TRAPPC11, TRAPPC12, TRAPPC13, TRAPPC14, TRAPPC2, TRAPPC2B, TRAPPC2L, TRAPPC3, TRAPPC4, TRAPPC6A, TRAPPC6B, TRAPPC9, TRAV12-2, TRAV18, TRAV5, TRBV13, TRDMT1, TREX1, TRIAP1, TRIB1, TRIB3, TRIM11, TRIM13,
TRIM15, TRIM16, TRIM16L, TRIM2, TRIM23, TRIM24, TRIM27, TRIM28, TRIM3, TRIM32, TRIM33, TRIM35, TRIM36, TRIM38, TRIM39, TRIM4, TRIM41, TRIM44, TRIM46, TRIM52, TRIM56, TRIM59, TRIM65, TRIM67, TRIM69,
TRIOBP, TRIP10, TRIP11, TRIP12, TRIP13, TRIP4, TRIP6, TRIR, TRIT1, TRMO, TRMT1, TRMT10A, TRMT10C, TRMT11, TRMT112, TRMT13, TRMT1L, TRMT2A, TRMT44, TRMT6, TRMT61A, TRMT61B, TRMU, TRNAU1AP, TRNT1,
TRPC4, TRPC4AP, TRPS1, TRPT1, TRRAP, TRUB1, TRUB2, TSACC, TSC1, TSC2, TSC22D1, TSC22D2, TSC22D3, TSC22D4, TSEN15, TSEN2, TSEN54, TSFM, TSG101, TSGA10, TSHR, TSHZ1, TSLIG1, TSLIG3A, TSLIG3B,
TSLIG3C, TSLP, TSNARE1, TSNAXIP1, TSPAN10, TSPAN17, TSPAN19, TSPAN3, TSPAN31, TSPAN33, TSPAN4, TSPAN6, TSPYL4, TSR1, TSR2, TSR3, TSSC4, TSSK6, TSTD1, TSTD2, TSTD3P, TTBK1, TTBK2, TTC1, TTC13,
TTC14, TTC16, TTC17, TTC21A, TTC23, TTC24, TTC27, TTC31, TTC32, TTC33, TTC38, TTC39A, TTC4, TTC5, TTC7A, TTC8, TTC9, TTC9C, TTF1, TTF2, TTI1, TTI2, TTK, TTL, TTLL1,
TTLL11, TTLL12, TTLL4, TTPAL, TTYH2, TUBA1A, TUBA1B, TUBA1C, TUBA4A, TUBB2A, TUBB4B, TUBD1, TUBG2, TUBGCP2, TUBGCP3, TUBGCP4, TUBGCP5, TUBGCP6, TUFM, TUFT1, TULP3, TULP4, TUSC3, TUT1, TUT7,
TVP23B, TWF1, TWNK, TWSG1, TXLNA, TXLNB, TXLNG, TXN, TXN2, TXNDC11, TXNDC12, TXNDC15, TXNDC9, TXNIP, TXNL1, TXNL4B, TXNRD1, TXNRD2, TYK2, TYMS, TYW1, TYW2, TYW3, TYW5, TZMP1,
U2AF1L4, U2AF2, U2SURP, UACA, UBA1, UBA2, UBA5, UBA52, UBA6, UBAC1, UBAC2, UBALD1, UBAP1, UBAP2L, UBC, UBE2A, UBE2B, UBE2C, UBE2D1, UBE2D2, UBE2D3, UBE2E1, UBE2F, UBE2F-SCLY, UBE2G1,
UBE2G2, UBE2H, UBE2I, UBE2J2, UBE2L3, UBE2L5, UBE2M, UBE2N, UBE2O, UBE2Q1, UBE2T, UBE2V1, UBE2V2, UBE2W, UBE2Z, UBE3B, UBE3C, UBE4A, UBE4B, UBIAD1, UBL3, UBL5, UBL7, UBN2, UBOX5,
UBQLN1, UBQLN4, UBR1, UBR2, UBR5, UBR7, UBTD1, UBTF, UBXN1, UBXN11, UBXN2A, UBXN2B, UBXN4, UBXN6, UCHL1, UCHL3, UCHL5, UCK1, UCKL1, UEVLD, UFC1, UFD1, UFL1, UGDH, UGGT1,
UHMK1, UHRF2, UIMC1, ULBP1, ULBP3, ULK4, UMPS, UNC13D, UNC45A, UNC50, UNC5B, UNC5C, UNC79, UNC93B1, UNK, UNKL, UPF2, UPF3A, UPK3BL1, UPRT, UQCC1, UQCC2, UQCC3, UQCC4, UQCC6,
UQCR10, UQCR11, UQCRB, UQCRC1, UQCRC2, UQCRQ, URB1, URB2, URI1, URM1, UROD, USB1, USE1, USF1, USHBP1, USO1, USP1, USP11, USP14, USP15, USP16, USP19, USP2, USP20, USP21,
USP22, USP24, USP27X, USP30, USP31, USP32, USP35, USP36, USP37, USP38, USP39, USP4, USP40, USP42, USP43, USP44, USP47, USP48, USP49, USP53, USP6NL, USP9X, USPL1, UST, UTP11,
UTP15, UTP20, UTP23, UTP25, UTP3, UTP4, UTRN, UTS2B, UVRAG, VAC14, VAMP1, VAMP2, VAMP3, VAMP7, VAMP8, VANGL1, VANGL2, VAPA, VARS1, VARS2, VASP, VAT1, VCF2, VCL, VCP,
VCPIP1, VCPKMT, VDAC2, VDR, VEGFA, VEZT, VGF, VGLL2, VGLL4, VIM, VIPAS39, VIRMA, VKORC1, VMA12, VMA22, VMAC, VMP1, VPS11, VPS13B, VPS13C, VPS13D, VPS16, VPS25, VPS26B, VPS26C,
VPS29, VPS33A, VPS33B, VPS35L, VPS36, VPS37A, VPS37B, VPS37C, VPS37D, VPS39, VPS41, VPS45, VPS4A, VPS4B, VPS50, VPS51, VPS52, VPS53, VPS72, VPS9D1, VRK1, VRK2, VRK3, VRTN, VSIG1,
VSIG10, VSIR, VSNL1, VTA1, VTI1A, VTI1B, VTN, VWA5B1, VWA7, VWA8, VWC2L, WAC, WARS1, WARS2, WASF1, WASF2, WASHC2A, WASHC2C, WASHC3, WASHC4, WASHC5, WASL, WBP11, WBP1L, WBP2,
WBP4, WDCP, WDFY1, WDFY2, WDFY3, WDPCP, WDR11, WDR12, WDR13, WDR18, WDR19, WDR20, WDR24, WDR25, WDR26, WDR27, WDR31, WDR35, WDR36, WDR37, WDR38, WDR4, WDR41, WDR43, WDR45,
WDR45B, WDR48, WDR53, WDR54, WDR55, WDR59, WDR5B, WDR6, WDR62, WDR7, WDR70, WDR73, WDR74, WDR75, WDR77, WDR81, WDR82, WDR83, WDR83OS, WDR86, WDR87, WDR89, WDR90, WDR93, WDTC1,
WEE1, WFDC3, WFS1, WHAMM, WHR1, WIPF2, WIZ, WNK1, WNT2B, WRAP53, WRAP73, WRNIP1, WSCD1, WTAP, WWOX, WWP2, XAB2, XBP1, XIAP, XK, XKR6, XKR9, XKRX, XPNPEP1, XPO1,
XPO5, XPO6, XPOT, XPR1, XRCC1, XRCC4, XRCC5, XRN1, XRN2, XRRA1, XTBD1, XXYLT1, XYLB, YAP1, YARS1, YBEY, YBX1, YBX3, YDJC, YIF1B, YIPF2, YIPF3, YIPF4, YIPF5, YIPF6,
YJU2, YJU2B, YKT6, YLPM1, YME1L1, YOD1, YRDC, YTHDC2, YTHDF1, YTHDF2, YTHDF3, YWHAB, YWHAE, YWHAG, YWHAH, YWHAQ, YY1, YY1AP1, ZAR1L, ZBBX, ZBED11, ZBED3, ZBED5, ZBED6, ZBED8,
ZBED8L, ZBTB11, ZBTB14, ZBTB17, ZBTB18, ZBTB20, ZBTB21, ZBTB26, ZBTB35, ZBTB37, ZBTB39, ZBTB40, ZBTB41, ZBTB43, ZBTB44, ZBTB45, ZBTB49, ZBTB6, ZBTB7A, ZC2HC1C, ZC3H10, ZC3H11A, ZC3H12C, ZC3H15, ZC3H18,
ZC3H3, ZC3H4, ZC3H6, ZC3H7A, ZC3H7B, ZC3H8, ZC3HC1, ZCCHC10, ZCCHC12, ZCCHC17, ZCCHC2, ZCCHC4, ZCCHC7, ZCCHC8, ZCCHC9, ZCRB1, ZCWPW2, ZDHHC1, ZDHHC14, ZDHHC17, ZDHHC24, ZDHHC4, ZDHHC5, ZDHHC6, ZDHHC7,
ZDHHC8, ZDHHC9, ZEB2, ZER1, ZFAND1, ZFAND2A, ZFAND4, ZFAND5, ZFAND6, ZFAT, ZFC3H1, ZFHX2, ZFHX4, ZFP1, ZFP14, ZFP3, ZFP30, ZFP36, ZFP36L2, ZFP37, ZFP41, ZFP62, ZFP64, ZFP82, ZFP90,
ZFP91, ZFP91-CNTF, ZFPL1, ZFR, ZFTRAF1, ZFX, ZFYVE1, ZFYVE19, ZFYVE26, ZFYVE27, ZFYVE28, ZGPAT, ZHX1, ZHX1-C8orf76, ZHX2, ZIC2, ZIK1, ZKSCAN1, ZKSCAN2, ZKSCAN3, ZKSCAN4, ZKSCAN5, ZKSCAN8, ZMAT2, ZMAT5,
ZMIZ1, ZMIZ2, ZMPSTE24, ZMYM1, ZMYM3, ZMYM6, ZMYND19, ZMYND8, ZNF10, ZNF100, ZNF106, ZNF112, ZNF114, ZNF117, ZNF12, ZNF121, ZNF134, ZNF136, ZNF138, ZNF140, ZNF142, ZNF143, ZNF146, ZNF148, ZNF155,
ZNF16, ZNF165, ZNF169, ZNF17, ZNF174, ZNF175, ZNF18, ZNF180, ZNF181, ZNF182, ZNF185, ZNF189, ZNF19, ZNF195, ZNF197, ZNF2, ZNF200, ZNF202, ZNF205, ZNF207, ZNF211, ZNF212, ZNF213, ZNF214, ZNF217,
ZNF219, ZNF221, ZNF223, ZNF224, ZNF225, ZNF226, ZNF227, ZNF229, ZNF23, ZNF230, ZNF232, ZNF233, ZNF234, ZNF235, ZNF236, ZNF239, ZNF24, ZNF248, ZNF25, ZNF250, ZNF251, ZNF254, ZNF256, ZNF26, ZNF260,
ZNF264, ZNF266, ZNF267, ZNF268, ZNF273, ZNF274, ZNF276, ZNF277, ZNF280B, ZNF280C, ZNF280D, ZNF281, ZNF282, ZNF283, ZNF284, ZNF285, ZNF286A, ZNF286B, ZNF292, ZNF296, ZNF3, ZNF30, ZNF300, ZNF302, ZNF304,
ZNF311, ZNF316, ZNF317, ZNF318, ZNF319, ZNF32, ZNF321P, ZNF324B, ZNF326, ZNF329, ZNF331, ZNF333, ZNF334, ZNF337, ZNF33A, ZNF33B, ZNF34, ZNF343, ZNF345, ZNF346, ZNF35, ZNF350, ZNF354A, ZNF354B, ZNF354C,
ZNF358, ZNF367, ZNF37A, ZNF384, ZNF385A, ZNF391, ZNF394, ZNF396, ZNF398, ZNF404, ZNF407, ZNF408, ZNF41, ZNF410, ZNF414, ZNF416, ZNF417, ZNF419, ZNF420, ZNF425, ZNF426, ZNF43, ZNF432, ZNF438, ZNF440,
ZNF441, ZNF443, ZNF444, ZNF445, ZNF449, ZNF45, ZNF451, ZNF460, ZNF461, ZNF470, ZNF471, ZNF473, ZNF48, ZNF484, ZNF485, ZNF487, ZNF490, ZNF491, ZNF496, ZNF500, ZNF501, ZNF502, ZNF506, ZNF510, ZNF511,
ZNF511-PRAP1, ZNF513, ZNF514, ZNF517, ZNF518A, ZNF519, ZNF521, ZNF524, ZNF526, ZNF527, ZNF528, ZNF529, ZNF530, ZNF540, ZNF543, ZNF544, ZNF546, ZNF547, ZNF548, ZNF549, ZNF550, ZNF551, ZNF552, ZNF554, ZNF558,
ZNF561, ZNF562, ZNF564, ZNF565, ZNF567, ZNF569, ZNF570, ZNF571, ZNF572, ZNF573, ZNF574, ZNF576, ZNF577, ZNF579, ZNF580, ZNF581, ZNF582, ZNF583, ZNF584, ZNF585A, ZNF585B, ZNF586, ZNF587, ZNF587B, ZNF589,
ZNF593, ZNF594, ZNF596, ZNF598, ZNF599, ZNF605, ZNF606, ZNF607, ZNF608, ZNF609, ZNF613, ZNF614, ZNF615, ZNF616, ZNF619, ZNF620, ZNF621, ZNF622, ZNF623, ZNF625, ZNF625-ZNF20, ZNF627, ZNF628, ZNF629, ZNF644,
ZNF646, ZNF649, ZNF653, ZNF667, ZNF668, ZNF670, ZNF670-ZNF695, ZNF672, ZNF674, ZNF677, ZNF680, ZNF681, ZNF687, ZNF689, ZNF691, ZNF695, ZNF696, ZNF697, ZNF7, ZNF70, ZNF700, ZNF706, ZNF707, ZNF708, ZNF709,
ZNF710, ZNF713, ZNF718, ZNF721, ZNF736, ZNF74, ZNF740, ZNF747, ZNF749, ZNF75A, ZNF75D, ZNF76, ZNF761, ZNF764, ZNF768, ZNF77, ZNF770, ZNF771, ZNF772, ZNF773, ZNF774, ZNF775, ZNF776, ZNF777, ZNF778,
ZNF780A, ZNF780B, ZNF782, ZNF783, ZNF784, ZNF786, ZNF787, ZNF789, ZNF79, ZNF790, ZNF791, ZNF792, ZNF799, ZNF800, ZNF805, ZNF808, ZNF81, ZNF816, ZNF821, ZNF823, ZNF827, ZNF83, ZNF830, ZNF839, ZNF84,
ZNF841, ZNF843, ZNF845, ZNF846, ZNF85, ZNF850, ZNF852, ZNF853, ZNF862, ZNF875, ZNF879, ZNF880, ZNF891, ZNF91, ZNF92, ZNFX1, ZNHIT3, ZNHIT6, ZNRD2, ZNRF1, ZNRF3, ZPR1, ZRANB2, ZSCAN10, ZSCAN12,
ZSCAN16, ZSCAN18, ZSCAN2, ZSCAN20, ZSCAN21, ZSCAN22, ZSCAN23, ZSCAN25, ZSCAN26, ZSCAN29, ZSCAN30, ZSCAN31, ZSCAN32, ZSCAN5A, ZSCAN9, ZSWIM1, ZSWIM3, ZSWIM6, ZSWIM8, ZSWIM9, ZW10, ZYG11B, ZZEF1, ZZZ3
